Organism: Danio rerio
Source: ZFIN single-gene phenotypes, by affected structure or process
Aspect: molecular function

Genes whose perturbation gives this phenotype (1):
- urod: (decreased rate) urod<tp61/tp61> ZDB-PUB-981208-38

Phenotype: uroporphyrinogen decarboxylase activity
Catalysis of the reaction: uroporphyrinogen-III = coproporphyrinogen + 4 CO2.
Identifier: GO:0004853
Parent terms: is a carboxy-lyase activity
